Organism: Homo sapiens
Source: miEAA, miRPathDB GO Biological process mature

microRNAs (31):
hsa-miR-4477a hsa-miR-92a-3p hsa-miR-744-5p hsa-miR-221-3p hsa-miR-331-3p hsa-miR-324-3p hsa-miR-423-3p hsa-miR-652-3p hsa-miR-17-3p hsa-miR-218-5p hsa-let-7a-5p hsa-miR-16-5p hsa-miR-125b-5p hsa-miR-1180-3p hsa-miR-888-3p hsa-miR-22-3p hsa-miR-484 hsa-miR-615-3p hsa-miR-99a-5p hsa-miR-193b-3p hsa-miR-100-5p hsa-miR-31-5p hsa-miR-505-5p hsa-miR-186-5p hsa-miR-222-3p
hsa-miR-1260b hsa-miR-149-5p hsa-miR-18a-3p hsa-miR-877-5p hsa-miR-182-5p hsa-miR-1296-5p

microRNA set: nuclear-transcribed mRNA catabolic process nonsense-mediated decay
